# PMC7303777 F2

Organism: Homo sapiens
Source: Enrichr library PFOCR Pathways 2023
Set type: genes read from a pathway figure of a published paper
Resource: https://pfocr.wikipathways.org/

Genes (18):
BAD, EIF4E, ELK1, FAS, FOXO1, G6PC1, GRB2, INS, INS2, INSR, MTOR, PDK1, PDK2, PPL, RHEB, SDHA, TSC1, TSC2

Study: PMC7303777
